CD3E (Homo sapiens): relations recorded in MSigDB transcription factor motif sets

CD3E has its expression controlled by ETS1; ETS2; ETV4; ETV7; FOXO4; VDR; YY1.